Organism: Homo sapiens
Source: Harmonizome dataset GO Biological Process Annotations 2023
Set type: biological process
Association: gene-biological process associations from curated gene annotations
Measurement: association by literature curation

Genes (8):
- ARHGEF7 (Rho guanine nucleotide exchange factor 7)
- DDR2 (discoidin domain receptor tyrosine kinase 2)
- DMTN (dematin actin binding protein)
- ITGB1 (integrin subunit beta 1)
- PRKCE (protein kinase C epsilon)
- PTK2 (protein tyrosine kinase 2)
- TGFB1 (transforming growth factor beta 1)
- THBS1 (thrombospondin 1)

Gene list: positive regulation of fibroblast migration
Any process that increases the rate, frequency or extent of fibroblast cell migration. Fibroblast cell migration is accomplished by extension and retraction of a pseudopodium. (Gene Ontology, GO_0010763)
Link: http://amigo.geneontology.org/amigo/term/GO_0010763
